AHDC1 (AT-hook DNA binding motif containing 1)
Homo sapiens, ChEA3, ARCHS4 co-expression library

Content: the 300 genes whose expression follows the factor's most closely across public RNA-seq samples

Co-expressed genes (300):
GPR85, SDC3, PDGFA, BCDIN3D, ATN1, NFIC, KLLN, ZNF414, DCUN1D3, CIC, UBTFL9, IRF2BPL, ADGRL1, PRR12, EMX2, PKD1, DAB2IP, ACAP3, RPSAP48, RAB12, NEUROD2, RNF150, NCOR2, MEGF8, CAMK2B,
MTSS2, SPEG, LMTK3, ZBTB4, SYNGAP1, PLEKHA3, TNRC18, CEP170B, BAP1, WNT3, PALM, NLGN2, RPS6KA6, MAPK8IP3, CELF5, SENP2, ARHGEF17, PIP5K1C, KCNJ2, ZNF358, HMGN1P14, LTBP3, CLSTN1, PACS2, SKI,
SCAF1, DVL1, SHOX, MYO18A, MLLT1, NFIX, LRRC4B, RAI1, MTHFD2P1, CACNG2, PRRC2B, MAP7D1, ZC3H7B, RPGRIP1, CACNG7, CACNA1A, MAFF, GPC1, SCUBE1, USP27X, SBF1, GDPGP1, SEZ6L2, NYAP1, NOTCH3,
KLF15, FBRSL1, TNPO2, AGRN, CTIF, PITX1, MARK4, PKD1P1, TOM1L2, RERE, LRRC37A, SLC25A23, AGAP1, SRCIN1, EPN1, NRXN2, SCRIB, CD47, FADS3, MAPK8IP1, PTPN23, SYNPO, CTXN1, GABBR2, FBXL19,
TSC2, PRRT2, TNK2, MAVS, BTBD2, ZNF865, SSBP3, EVI5L, BRSK1, CNNM2, ADGRB2, B4GALNT4, ZNF302, WIZ, MPRIP, SEMA6C, CNOT12, WNK2, CELF4, SGSM2, DLG4, CDC42BPB, CACNB1, DPP6, ZMIZ2,
CSNK1E, MTCL2, ZBTB47, MAP3K10, BCL9L, RPS3AP46, ZDHHC8, KIF1A, GDI1, FAM171A2, ELAVL3, CASKIN2, CLSTN3, DUSP8, PPDPF, APC2, CBARP, BCAR1, CASKIN1, INTS1, RAB11FIP3, ARHGAP39, ARHGAP23, MAPKBP1, PTPRS,
ULK1, LRP3, MIB2, TMEM132A, LYNX1, MAPK8IP2, KCNJ3, THRA, BRSK2, OBSL1, MAP4, PCNX2, DNM1, PRRC2A, KLC2, GPSM1, MAPT, SREBF2, NFE2L1, SULT1A1, PPARA, DYNLL2, FAM219A, CLIP3, KNDC1,
NUMBL, ARID3A, GLIS2, SLITRK5, CLIP2, STMN3, SLITRK4, ATP13A2, SHANK1, MYO10, LZTS2, MGAT5B, FBXL17, PRKACA, LAMA5, ASPNAT, PITPNM3, GIGYF1, PRR36, TAOK2, MAST2, LLGL1, DAW1, EPB41L1, NCS1,
PIK3R2, TLE5, KIFC2, ANKRD11, TTBK1, JPH4, ANO8, GNAO1, SPTBN2, MIDN, HCN2, DLGAP4, CYCSP35, ATP1A3, PCGF2, STX1B, ARVCF, PLXNB1, MEF2D, PTPRF, KIF1C, PLXNA1, TRIM41, FOXP4, SV2A,
SOX12, SH2B1, DMPK, HIPK2, PPFIA3, ZNF688, MAPRE3, CNTNAP1, CRTC1, HS3ST1, RBFOX1, PLXNB2, RTN2, IQSEC2, HS6ST1, EEF1A2, DTX3, SLC2A4RG, TPPP, PCDHB1, DNAJB2, PRRG3, MINK1, KCNQ2, OBSCN,
GRIK5, CELSR2, SSH1, ARHGAP33, TNS2, NRBP2, SLC60A2P1, RASA4, CPLX1, PSD, PHLDB1, ABCA2, SPTAN1, PTMS, ATAD3C, PPFIA4, KCNJ4, TIMM50, CADM4, APP, CELF3, LINGO1, SH3GLB2, GRIN1, JPH2,
ELFN2, NCDN, FAM131B, ARHGAP35, GIT1, MTA1, ARHGEF25, MICAL3, FBXL16, LCMT2, ADGRB1, RGMA, WDTC1, BTBD7P1, CALM3, EFS, ARHGEF4, TSPAN9, ZNF512B, SH3PXD2A, DDN, B3GAT1, NCAM1, CMIP, CADM3
